Organism: Caenorhabditis elegans
Source: WormBase phenotype annotations

Genes whose perturbation gives this phenotype (10):
- F49C12.12 (DUF1648 domain-containing protein;Ribonuclease kappa): (RNAi) WBPaper00041129
- F25H2.4 (MPN domain-containing protein): (RNAi) WBPaper00041129
- sand-1 (Vacuolar fusion protein MON1 homolog): (allele) WBPaper00045828
- T13F2.16: (allele) WBPaper00042308
- vps-33.1 (Vacuolar protein sorting-associated protein 33A): (RNAi) WBPaper00045828
- ifo-1 (Intermediate Filament Organize): (RNAi) WBPaper00041129
- cav-1 (Caveolin;Caveolin-1): (allele) WBPaper00042308
- lpin-1 (LNS2/PITP domain-containing protein): (RNAi) WBPaper00041129
- hpo-34 (Protein kinase domain-containing protein;ZM domain-containing protein): (RNAi) WBPaper00041129
- vps-41 (Vacuolar protein sorting-associated protein 41 homolog): (RNAi) WBPaper00045828

Phenotype: late endosome morphology variant
Any variation in the form or composition of membrane bound organelles, known as late endosomes,  that traffic material from early endosomes to internal compartments of the cell, such as lysosomes or the Golgi apparatus, compared to control.
Identifier: WBPhenotype:0002091
Parent terms: is a endosome morphology variant
